positive regulation of protein metabolic process (GO:0051247)
Danio rerio, FishEnrichr library GO Biological Process 2018

Set type: genes annotated to a Gene Ontology biological process

Genes (24):
- asb11 (ankyrin repeat and SOCS box containing 11)
- itcha (itchy E3 ubiquitin protein ligase a)
- arel1 (apoptosis resistant E3 ubiquitin protein ligase 1)
- itchb (itchy E3 ubiquitin protein ligase b)
- smurf1 (SMAD specific E3 ubiquitin protein ligase 1)
- oaz2b (ornithine decarboxylase antizyme 2b)
- asb5a (ankyrin repeat and SOCS box containing 5a)
- apc2 (APC regulator of WNT signaling pathway 2)
- cdkn1ba (cyclin dependent kinase inhibitor 1Ba)
- vip (vasoactive intestinal peptide)
- cdkn1bb (cyclin dependent kinase inhibitor 1Bb)
- wwp1 (WW domain containing E3 ubiquitin protein ligase 1)
- wwp2 (WW domain containing E3 ubiquitin protein ligase 2)
- smurf2 (SMAD specific E3 ubiquitin protein ligase 2)
- oaz2a (ornithine decarboxylase antizyme 2a)
- hecw1b (HECT, C2 and WW domain containing E3 ubiquitin protein ligase 1b)
- nedd4a (NEDD4 E3 ubiquitin protein ligase a)
- oaz1a (ornithine decarboxylase antizyme 1a)
- oaz1b (ornithine decarboxylase antizyme 1b)
- asb5b (ankyrin repeat and SOCS box containing 5b)
- hecw2a (HECT, C2 and WW domain containing E3 ubiquitin protein ligase 2a)
- vipb (vasoactive intestinal peptide b)
- hecw2b (HECT, C2 and WW domain containing E3 ubiquitin protein ligase 2b)
- nedd4l (NEDD4 like E3 ubiquitin protein ligase)
